Organism: Homo sapiens
Source: Harmonizome dataset DISEASES Text-mining Gene-Disease Association Evidence Scores
Set type: disease
Association: gene-disease associations from automated text-mining of biomedical literature
Measurement: association by text-mining

Genes (170):
PHB2 KLK3 CASK MEOX2 CD79A MRAP KLHL24 PURA ECI1 LPP RDH11 RPL4 TLR6 TRPC4AP ADRA1A NPL SHC4 PCLO TTC39A EXTL3 SCARF1 LUZP4 BCKDHA VSIG4 TLR1
GNB1 CIAPIN1 CD4 ZNF224 CLPB ALLC WNT10A FAT4 DRAM1 PDE6A FLNA PARP15 CLMP SIRPA ZBTB32 IGLV2-14 MVD DECR1 PIDD1 MGAM MEMO1 MAPK10 PTPRF SLC25A18 HSPD1
MYL12A MINK1 ZBTB48 HLA-B NGF S1PR3 BLVRB SGCB S1PR2 MYBPC1 MTSS1 UBR1 KRT7 PAX8 ELANE PCYT1A CCN2 CYS1 ZNF135 MMP25 ADH1A NDUFB9 HLA-C B4GALNT2 KLK4
UPK3A BMP2K YME1L1 LTF TBX3 ACP3 ASGR2 ANXA4 ARSA ROCK2 CXCL8 ASGR1 UNG C3 ALPP FUS SMAD2 CSF2RA HNMT NPR1 GUCY2C TLR2 UBC MARK2 AK6
TGFB1 RPS27A ANO1 NCR3 GRAP ADD1 JPT1 LIG4 COLQ MC4R NDUFS7 FECH SCN8A XRCC3 CD1C MN1 GPER1 IKBKG AMACR ADCYAP1 F3 PER1 LCK MAOA AFP
FUT4 PCLAF KRT20 VIP KCNMA1 S1PR1 SMAD7 TTR UBB WT1 TAC1 IGF1R COL4A3 OR10K2 ATF3 CCN1 SPHK1 GLB1 BCR F8 MB RAD51 UMOD DES LARS1
IGLV2-8 MCM8 S100P XRCC1 CLEC2A APOLD1 CXCR3 CRP DDC NRG1 TP53 ERCC2 NDUFS3 NFKB1 B4GALT5 SMUG1 SPARC IKBKB AMH CDKN2A

Set: urethral disease
A urinary system disease that is located_in the urethra. (Human Disease Ontology, DOID_732)
